PMC5473732-mmc4.xlsx-TFM sex-combined-Unnamed 11 AR
Homo sapiens, Enrichr library Rummagene transcription factors

Study: PMC5473732
Set type: gene sets mined from supplementary tables of open-access papers
Resource: https://rummagene.com/

Genes (46):
CCNYL3, CCDC171, KCNH7, PRUNE2, ABTB3, FTO, ATG7, RBL2, ZNF280D, AK7, PPP1R1A, ASRGL1, NUB1, RAB7A, PRELID2, ZDHHC14, DLG2, UGT8, CHST8, FHL2, VPS35L, CCNYL1, TMEM132D, ACTR3B, ADCY3,
CCNYL2, FAIM2, NR1H3, VPS54, DLGAP1, PSD3, NR2C1, GJA3, DOCK3, LMX1B, USP34, CENPO, COL19A1, ZMAT4, CELF4, THSD4, ELMO1, NCKAP5L, MAST3, SPATA31E1, TLR2
